negative regulation of norepinephrine secretion (GO:0010700)
Mus musculus, miEAA, GO Annotations indirect mature

microRNAs (6):
mmu-miR-1192, mmu-miR-15a-5p, mmu-miR-297a-5p, mmu-miR-320-3p, mmu-miR-340-5p, mmu-miR-495-3p
